Organism: Xenopus tropicalis
Source: Alliance of Genome Resources disease annotations
Evidence codes: IEA electronic annotation

Associated genes (4):
- rps6ka1 (ribosomal protein S6 kinase A1): implicated via orthology, IEA based on S6kII (Dme)
- rps6ka2 (ribosomal protein S6 kinase A2): implicated via orthology, IEA based on S6kII (Dme)
- rps6ka3 (ribosomal protein S6 kinase A3): implicated via orthology, IEA based on RPS6KA3 (Hsa), Rps6ka3 (Mmu), S6kII (Dme)
- rps6ka6 (ribosomal protein S6 kinase A6): implicated via orthology, IEA based on S6kII (Dme)

Disease: Coffin-Lowry syndrome
A syndrome that is characterized by skeletal malformations, growth retardation, hearing deficit, paroxysmal movement disorders, and cognitive impairment in affected males and some carrier females, and has material basis in mutation in the RSK2 gene on chromosome Xp22.
Identifier: DOID:3783
Synonyms: CLS; Coffin syndrome; mental retardation with osteocartilaginous abnormalities
Parent terms: is a X-linked dominant disease; is a syndrome; is a X-Linked Intellectual Developmental Disorders
